GW583373A
Homo sapiens, Probes & Drugs

Targets (4):
- PIK3CA (phosphatidylinositol-4,5-bisphosphate 3-kinase catalytic subunit alpha): inhibitor; biochemical pActivity 6.67
- AADB: biochemical pActivity 4.89
- EGFR (epidermal growth factor receptor): biochemical pActivity 7.92
- ERBB2 (erb-b2 receptor tyrosine kinase 2): biochemical pActivity 7.64
